# congenital disorder of glycosylation Iw

Organism: Caenorhabditis elegans
Source: Alliance of Genome Resources disease annotations
Evidence codes: IEA electronic annotation

A congenital disorder of glycosylation I that is characterized by developmental delay, intellectual disability, failure to thrive, hypotonia and seizures and has material basis in homozygous mutation in the STT3A gene on chromosome 11q24.

Associated genes (1):
- stt-3 (Dolichyl-diphosphooligosaccharide--protein glycosyltransferase subunit stt-3): implicated via orthology, IEA based on STT3 (Sce)

Identifier: DOID:0080572
Synonyms: CDG1W; CDG Iw; CDGIw; CDG syndrome type Iw; congenital disorder of glycosylation 1w; congenital disorder of glycosylation type 1W
Parent terms: is a congenital disorder of glycosylation type I; is a autosomal recessive disease
